mRNA 3'-end processing (GO:0031124)
Mus musculus, miEAA, GO Annotations indirect mature

microRNAs (17):
mmu-miR-129-5p, mmu-miR-139-5p, mmu-miR-150-5p, mmu-miR-186-5p, mmu-miR-1971, mmu-miR-1981-5p, mmu-miR-218-5p, mmu-miR-27a-3p, mmu-miR-27b-3p, mmu-miR-3110-5p, mmu-miR-3470b, mmu-miR-3471, mmu-miR-5101, mmu-miR-5125, mmu-miR-5127, mmu-miR-669b-5p, mmu-miR-673-5p
